microRNA set: selective autophagy (GO:0061912)
Species: Rattus norvegicus
Database: miEAA, GO Annotations indirect mature

microRNAs (1):
- rno-miR-30a-5p
